Top 500 down genes for SARS-CoV-2 infection in Rhesus macaques at Group 3 dose in Bronchoalveolar Lavage at 2 DPI from GSE156701
Homo sapiens, Enrichr library COVID-19 Related Gene Sets 2021

Study: GSE156701
Set type: gene sets from coronavirus studies: infection signatures, host interactors and screen hits
Resource: https://maayanlab.cloud/covid19/

Genes (438):
SPINK7 RPS7 TNNT3 COX6A1 PHPT1 S100A6 UBASH3A RPA3 CD79B FAM177A1 TNFRSF18 MS4A1 SDHAF1 RPL37A FCRLA SNRPD2 NDUFB11 EAF1 LY86 TPT1 LIMD2 RPP25L SNRPB2 RBBP6 CLEC17A
RPS20 MEIG1 RPL29 PPIG CEP63 NDUFB6 CA6 BEX1 TESC SFTA2 BMX SPIB CLEC2D RPS11 RPL22 GDPD3 TMEM134 MT1G PALMD MYL6 SNX12 BCL7C WBP4 CDK12 ANP32A
COX6B1 SNX20 RPS14 FAM184B PVRIG TESPA1 CORO1A COX19 EMC4 RPL38 RYBP RBM34 AURKAIP1 HIGD2A CTDP1 SCML4 PAK3 COA6 DPM3 APOC2 PFN4 C1RL CCDC154 ECI1 LPAR5
BDKRB2 CD8B NTRK1 DNASE1L3 SSR4 PSTPIP1 FIS1 RAMP1 SERF2 PIM2 RTF1 CST7 SIVA1 GLOD4 RSBN1 SNRPG RPL30 SLIRP TMEM40 DENND2A CCDC34 EMC6 RPL23 UPF3B COXFA4
PXMP2 TRMT112 MMP9 CD300LB YPEL3 METTL23 MBLAC1 NOTCH4 APOM UQCR11 ALDH3B2 CSNK2A2 MORN1 TNN RPL18A MSRB2 S100A4 CLEC11A OXT MIEN1 CALHM3 POLR1D FBRS UQCR10 RPL11
ENTREP1 HINT2 JOSD2 CD19 NDUFA7 HCST PSMG3 TREH USF2 RNASEH2C AGER AIF1 RPL6 KLF2 CD27 MRPL52 DYNLRB1 LTBP1 FEZ2 USP7 CLC C1QC CETN2 MRPL21 CCDC85B
GGCT USHBP1 RPL35 MAPKAPK2 RPS19 BLK TTC36 PCBP2 PPP1R18 TNFRSF13B XRCC4 PNLDC1 PPP1R35 PDGFB RSBN1L ZCCHC14 HNRNPA0 PLCG1 HOXB7 CD8A CNFN GZMH TMIGD2 NSMCE1 TMEM160
EPX CD79A CRNN SREK1IP1 FLT3LG KRTCAP2 DBP RPLP1 CD69 UBXN1 CDH23 CCDC167 TRAPPC5 CD2 RSF1 SLFN11 SNRNP27 LSM7 GCHFR NKAP TSPAN32 HBEGF POLR2L MAF KRR1
SLC24A1 C1QA TEX9 NDUFA2 MT1F GCC2 COX7A1 MRPL33 CYP2A13 CHCHD1 VPREB3 TOMM7 LSM10 RWDD4 ALKBH6 RPL13A RPS25 PFDN2 CCDC122 CTSW UBA52 CD1B HINT1 MRPL20 NDUFA11
SPSB2 KLF13 MATK PFDN5 SFTPC CWC15 BIK TOX2 NDUFS6 PIGZ COX17 DRC11 TCL1A FRG1 PSENEN YY1 GDF1 GPR65 SSNA1 TMEM258 JAG1 TPRN NDUFA6 NDUFB7 CCNI
ALPK2 SCGB2A1 LTB ALKBH7 SCN9A ANAPC11 CAPN9 NT5C RPL41 ZNHIT1 TAF10 HYPK NDUFB4 BCL2L12 WFDC3 LAT SETD1B RPL7A SAT2 PLEKHF1 RHOXF2B CHCHD5 ICAM3 AK1 CFAP210
ZNF688 GPR82 MORC4 CEACAM4 MRPL41 ZGLP1 RPL34 BIRC7 ICAM4 UBL5 METRN COX7A2 SIGLEC6 RPL12 RPS29 NME3 HPGDS CCR10 FKBP2 GIMAP7 RPS23 CMTM7 TNFRSF25 OFD1 MORN5
RAB37 PAGR1 SUSD3 RPL27 SEC62 FCRL1 CCL24 ZNF92 S1PR4 GADD45GIP1 FABP4 MZB1 LAMTOR2 GTF2H5 RTN3 ACTN3 SLC4A10 MMP24 ENO2 NDUFB1 ALOX12B NDUFA3 CEACAM1 FAU S100A8
LST1 FAM89B POLR2I SIRPG HEBP2 LTA ZSWIM7 FOLR2 TIMM17B DNLZ IGLL5 ZNF585A RPL32 PLTP RNASE1 MXD4 CD3G COL5A3 PROC MYL11 MED19 CAPNS1 ZNF683 INHBA MNS1
PTPMT1 RGS16 MRPS21 HOPX CENPM NENF IFI27L2 GPR18 PIN4 PET100 YTHDC1 SULT1A1 LFNG CD247 COX14 PI16 NDUFC1 GCSAM TPGS1 PTPRCAP EDF1 PPDPF TMEM107 CALY THUMPD2
PMEPA1 IGFLR1 UQCC5 NDUFS5 UQCRQ GATA2 S100A13 PRSS57 PON3 FXYD1 HOXB6 RPS17 FCRL6 ZBED11 CRCT1 NAA38 RPS27A MRPL53 MRPS17 POLR2F NAP1L1 WFIKKN1 SCGB1D4 RPL10A SOD1
TMEM256 BOD1L1 MRPL23 SCAND1 MAGIX THOC7 ANKRD26 LAIR2 RPL24 TBC1D10C KCTD12 EDN1 ROMO1 CALML4 CELF3 RPS3A CCDC12 DGUOK CD164L2 LCK MRPL51 LSM5 CD3D FCAMR RPL14
RPL19 ITPKB RGS19 RPL37 SF3B5 DDX18 COX6C CRIP1 CIRSR PDLIM7 ATOX1 RPL21 RGS13
